Urethral intrinsic sphincter deficiency
Homo sapiens, DisGeNET, all sources

UMLS: C0375381
Class: Disease or Syndrome

Score below 0.1, mostly text-mined (14):
TWIST2, A2M, SERPINA3, ACTG1, ACTG2, MMP1, MMP2, MMP9, TIMP2, FHL5, ACOT7, ACTBL2, POTEKP, POTEM
